Organism: Homo sapiens
Source: miEAA, miRPathDB GO Biological process mature

microRNAs (29):
- hsa-let-7b-5p
- hsa-miR-182-5p
- hsa-miR-517b-3p
- hsa-miR-5681a
- hsa-miR-668-3p
- hsa-miR-615-3p
- hsa-miR-96-5p
- hsa-miR-423-3p
- hsa-miR-518c-3p
- hsa-miR-149-5p
- hsa-miR-100-5p
- hsa-miR-877-3p
- hsa-miR-16-5p
- hsa-miR-944
- hsa-miR-185-5p
- hsa-miR-186-5p
- hsa-miR-222-3p
- hsa-miR-193b-3p
- hsa-miR-92a-3p
- hsa-miR-1-3p
- hsa-miR-4657
- hsa-miR-324-5p
- hsa-miR-497-5p
- hsa-miR-125b-5p
- hsa-miR-4491
- hsa-miR-6833-5p
- hsa-miR-484
- hsa-miR-15b-5p
- hsa-miR-376a-2-5p

microRNA set: nuclear export
